Organism: Vibrio natriegens ATCC 14048
Source: iModulonDB, dataset precise104
Method: independent component analysis of an RNA expression compendium
Expression variance explained: 0.84%

Member genes:
- PN96_RS05385: aldehyde dehydrogenase [Energy production and conversion]
- PN96_RS05500: sugar O-acetyltransferase [Function unknown]
- araH (PN96_RS16235): L-arabinose ABC transporter permease AraH [Intracellular trafficking, secretion, and vesicular transport]
- araG (PN96_RS16240): L-arabinose ABC transporter ATP-binding protein AraG [Carbohydrate transport and metabolism]
- PN96_RS16245: arabinose ABC transporter substrate-binding protein [Carbohydrate transport and metabolism]
- PN96_RS16250: ribulokinase [Energy production and conversion]
- PN96_RS16255: L-ribulose-5-phosphate 4-epimerase [Carbohydrate transport and metabolism]
- araA (PN96_RS16260): L-arabinose isomerase [Carbohydrate transport and metabolism]
- galM (PN96_RS16270): galactose-1-epimerase [Carbohydrate transport and metabolism]
- PN96_RS16275: glycoside hydrolase family 43 protein [Carbohydrate transport and metabolism]
- PN96_RS16280: MFS transporter [Carbohydrate transport and metabolism]
- hutH (PN96_RS17865): histidine ammonia-lyase [Amino acid transport and metabolism]
- tkt (PN96_RS18410): transketolase [Carbohydrate transport and metabolism]
- tal (PN96_RS18415): transaldolase [Nucleotide transport and metabolism]
- galE (PN96_RS22445): UDP-glucose 4-epimerase GalE [Cell wall/membrane/envelope biogenesis]

iModulon: Arabinose iModulon
Function: Arabinose transporter, Arabinose utilization
Category: Carbon source utilization
